PD230294
Homo sapiens, Probes & Drugs

Targets (4):
- KDM4E (lysine demethylase 4E): biochemical pActivity 4.4
- RORC (RAR related orphan receptor C): biochemical pActivity 4.7
- FBXO3 (F-box protein 3): biochemical pActivity 4.78
- HTT (huntingtin): biochemical pActivity 5.5
